Transcription factor: ZNF155 (zinc finger protein 155)
Species: Homo sapiens
Database: ChEA3 tissue library, circulatory
Content: genes co-expressed with the factor in samples of this tissue

Co-expressed genes (300):
ZSCAN26, ANKRA2, ZNF222, LNP1, IFTAP, PRPF18, FSIP1, PIERCE2, FAP, LACC1, CTC-471F3.5, DNAI3, STX18, ATMIN, HSD11B1, BBS7, AC090094.1, BCL2L2-PABPN1, COMMD3-BMI1, TIGD6, ADPRM, DDX50, ADAMTS6, SMARCA1, GORAB,
OPN1SW, SARS1, CDYL, RP11-432B6.3, RPL23AP7, RBMX2, CFAP43, ITGB1P1, ODAD4, AC026348.1, LRRC27, RP11-611O2.3, CHMP2A, RPL13AP5, ATP7B, OPTN, EEF1B2P3, AC108463.2, IFT70B, DPP4, SLC39A6, VTI1B, SERF1AP1, RP11-65B7.2, FSBP,
TIMM8AP1, EEF1D, TIMMDC1, IMPACT, TRIT1, FBXO4, ZNF223, NPR3, IFT74, LRRC17, FER1L6, PPFIBP2, XPOT, ZNF613, ERMAP, ALKBH2, SLU7, AGA, FRG1CP, TOM1L1, EPRS1, KYAT3, ZSCAN21, RMND1, CCL11,
ETAA1, IL36RN, ZNF343, ZNF263, DZIP1, TXNRD3, LRRC23, SNUPN, CFAP53, NUB1, TMSB4XP6, IFT70A, NACA, OR52A5, CATSPERE, ZNF879, DEPDC7, TTC12, EBAG9, IQUB, CFAP58, CDKL4, CCDC191, FIP1L1, YBEY,
GOLGA5, FST, ZMAT4, RUFY1, IFT57, AL022397.1, SPIN3, ZKSCAN8P1, TULP3, EIF2S2, ISCU, ZNF211, KIAA0753, ZSCAN32, BBS12, RP11-159D12.5, DNAJC1, OS9, NUCB2, PIGCP1, PRKRIP1, LCA5, IGBP1, TRIM37, DORIP1,
RP11-466H18.1, PAIP1, CFAP36, FAM218A, LANCL2, CALHM5, IL36B, RPL17, EEF1B2, PARN, RP11-111K18.1, XPC, AMACR, AMZ2, ADAMTS3, VPS41, C18ORF21, MINAR1, RMP64, DNAJC25, RWDD2A, C8orf48, PTGS1, LRRC15, OSBPL2,
TIGD2, CTB-79E8.3, KLHL5, TMEM178A, KRTAP21-4P, ANKZF1, REXO2, AL109923.1, TTC8, ZNF311, TIGD7, PCGF1, NAXD, PTER, EFNB3, KRCC1, RPL26, ZCRB1, LZTFL1, WHR1, TARS1, TREML2, COPB2, IL24, FGF7,
ENOX1, RAB3GAP1, USO1, SEMA3E, MSH3, GLT8D2, TSPYL2, LIPM, ZNF625-ZNF20, EIF3G, RNF20, NUDT12, CTD-3018O17.5, MCU, CD101, MICU1, ANKRD31, YPEL4, AC005255.3, CXCL6, CEP120, LIPK, PARD3, PLK2, ACOT2,
FKBP9, UBE2H, RDH14, GOLGA8Q, BIVM-ERCC5, CCL7, PJA1, HSF2BP, SNX24, CRNKL1, HLTF, USP40, PTGFRN, ATF4, ZKSCAN5, AC016700.6, HMGB1P31, SUPT3H, PMPCB, NDUFS4, CASTOR3P, TMEM254, OTUD5, MTHFD1L, ADH5,
ZNF404, LIMA1, H2AJ, SMIM10L1, PFN4, LPAR1, SLC35B3, RP11-397J20.1, PARP3, FUT8, ACO1, RAB9A, CCDC74A, HARS2, RP11-266K4.1, RP11-903H12.5, BTBD8, HEPHL1, GLT8D1, AARS1, GCG, SRP54, DARS1, ZNF622, SIX4,
ZNF322, TYW2, HEPH, TSGA10, OLFML3, RP11-641D5.1, TRPA1, MYH15, CBX3P2, C14orf93, RP11-27I1.4, RPS4X, ZNF112, CARS1, MARS1, OR7E100P, MKRN1, PSPH, MBD4, MED8, ERCC5, RPL22, DHX40, AZI2, NBR1,
RPS17, RIBC1, BDNF, ZNF226, LMAN1, C10orf53, YARS1, AC107982.4, STAMBP, ATP2C1, AC016577.1, BBOF1, DRC10, SCG5, CTB-16J4.1, HDDC2, C22orf46P, DEFB109D, OXSM, TRIM39, MSANTD4, TLCD4-RWDD3, RP11-19N8.6, MTATP6P29, PMS2P6
